Pathway: Xenobiotics metabolism
Species: Homo sapiens
Database: EHMN, ConsensusPathDB

Genes (51):
- UGT1A5 (UDP glucuronosyltransferase family 1 member A5)
- CYP4F11 (cytochrome P450 family 4 subfamily F member 11)
- UGT2B10 (UDP glucuronosyltransferase family 2 member B10)
- MGST1 (microsomal glutathione S-transferase 1)
- CYP2D6 (cytochrome P450 family 2 subfamily D member 6 (gene/pseudogene))
- CYP3A5 (cytochrome P450 family 3 subfamily A member 5)
- MGST2 (microsomal glutathione S-transferase 2)
- CYP3A4 (cytochrome P450 family 3 subfamily A member 4)
- GSTK1 (glutathione S-transferase kappa 1)
- UGT1A7 (UDP glucuronosyltransferase family 1 member A7)
- UGT2B17 (UDP glucuronosyltransferase family 2 member B17)
- CYP4X1 (cytochrome P450 family 4 subfamily X member 1)
- EPHX2 (epoxide hydrolase 2)
- CYP3A7-CYP3A51P (CYP3A7-CYP3A51P readthrough)
- CYP2A13 (cytochrome P450 family 2 subfamily A member 13)
- CYP2F1 (cytochrome P450 family 2 subfamily F member 1)
- UGT2B28 (UDP glucuronosyltransferase family 2 member B28)
- CYP3A43 (cytochrome P450 family 3 subfamily A member 43)
- UGT2B7 (UDP glucuronosyltransferase family 2 member B7)
- CYP4Z1 (cytochrome P450 family 4 subfamily Z member 1)
- CYP4F8 (cytochrome P450 family 4 subfamily F member 8)
- UGT1A6 (UDP glucuronosyltransferase family 1 member A6)
- ALDH3A1 (aldehyde dehydrogenase 3 family member A1)
- UGT2B11 (UDP glucuronosyltransferase family 2 member B11)
- UGT2B15 (UDP glucuronosyltransferase family 2 member B15)
- CYP2C9 (cytochrome P450 family 2 subfamily C member 9)
- CYP2E1 (cytochrome P450 family 2 subfamily E member 1)
- UGT1A9 (UDP glucuronosyltransferase family 1 member A9)
- CYP4B1 (cytochrome P450 family 4 subfamily B member 1)
- CYP2C18 (cytochrome P450 family 2 subfamily C member 18)
- MGST3 (microsomal glutathione S-transferase 3)
- UGT1A3 (UDP glucuronosyltransferase family 1 member A3)
- UGT1A1 (UDP glucuronosyltransferase family 1 member A1)
- UGT2B4 (UDP glucuronosyltransferase family 2 member B4)
- AKR1C1 (aldo-keto reductase family 1 member C1)
- GSTZ1 (glutathione S-transferase zeta 1)
- CYP1B1 (cytochrome P450 family 1 subfamily B member 1)
- EPHX1 (epoxide hydrolase 1)
- CYP2B6 (cytochrome P450 family 2 subfamily B member 6)
- UGT1A4 (UDP glucuronosyltransferase family 1 member A4)
- CYP2C8 (cytochrome P450 family 2 subfamily C member 8)
- UGT1A10 (UDP glucuronosyltransferase family 1 member A10)
- CYP1A2 (cytochrome P450 family 1 subfamily A member 2)
- CYP2S1 (cytochrome P450 family 2 subfamily S member 1)
- CYP2J2 (cytochrome P450 family 2 subfamily J member 2)
- CYP2A6 (cytochrome P450 family 2 subfamily A member 6)
- CYP3A7 (cytochrome P450 family 3 subfamily A member 7)
- CYP1A1 (cytochrome P450 family 1 subfamily A member 1)
- CYP4F12 (cytochrome P450 family 4 subfamily F member 12)
- CYP2A7 (cytochrome P450 family 2 subfamily A member 7)
- CYP19A1 (cytochrome P450 family 19 subfamily A member 1)
